# new growing cell tip

Organism: Bos taurus
Source: Gene Ontology annotations
Aspect: cellular component
Evidence codes: IEA electronic annotation

A cell tip that was newly formed at the last cell division, and that has started to grow after the cell has activated bipolar cell growth (i.e. in which new end take-off, NETO, has taken place). New end take-off is when monopolar cells initiate bipolar growth.

Genes annotated directly (1):
- GRM6 (glutamate metabotropic receptor 6): located in, IEA

Identifier: GO:0035841
Synonyms: new cell tip after activation of bipolar cell growth; post-NETO new cell end; post-NETO new cell tip; post-new end take-off new cell tip
Parent terms: is a growing cell tip
